Organism: Mus musculus
Source: miEAA, miRBase Seed family mature

microRNAs (1):
mmu-miR-346-5p

microRNA set: GUCUGCC
